Organism: Danio rerio
Source: ZFIN single-gene phenotypes, by affected structure or process
Aspect: zebrafish anatomy

Genes whose perturbation gives this phenotype (5):
- cdh5 (cadherin 5): (structure) AB + MO5-cdh5 ZDB-PUB-100126-18; (structure) y1Tg + MO5-cdh5 ZDB-PUB-100126-18; (cell-cell junction decreased size) AB + MO5-cdh5 ZDB-PUB-100126-18; 1 more
- gata1a (GATA binding protein 1a): (endothelial cell increased amount) ubs10Tg + MO1-gata1a ZDB-PUB-160726-3
- gata2a (GATA binding protein 2a): (endothelial cell decreased amount) ubs10Tg + MO1-gata2a ZDB-PUB-160726-3
- krit1 (KRIT1 ankyrin repeat containing): (mislocalised) krit1<ty219c/ty219c> ZDB-PUB-180125-6
- lamb1a (laminin subunit beta 1a): (increased amount) lamb1a<sh590/sh590>; f2Tg; twu34Tg ZDB-PUB-210928-13; (increased amount) lamb1a<sh590/sh590> ZDB-PUB-210928-13

Phenotype: atrial endocardium
Endocardium that is part of the atrium.
Identifier: ZFA:0001614
Parent terms: is a endocardium; part of atrium
